Organism: Mus musculus (genes given as human orthologs)
Source: Harmonizome dataset MPO Gene-Phenotype Associations
Set type: phenotype
Association: gene-phenotype associations from phenotyping studies of knockout mice
Measurement: association by various assays depending on phenotype

Genes (7):
- C1QTNF5 (C1q and TNF related 5)
- CCND1 (cyclin D1)
- FOXN4 (forkhead box N4)
- POU4F2 (POU class 4 homeobox 2)
- RPL24 (ribosomal protein L24)
- SIX6 (SIX homeobox 6)
- TBC1D32 (TBC1 domain family member 32)

Set: retina hypoplasia
underdevelopment or reduced size, usually due to a reduced number of cells, in the thin layer of neural tissue lining the back of the eyeball which contains visual receptors (Mammalian Phenotype Ontology, MP_0002984)
Link: http://www.informatics.jax.org/searches/Phat.cgi?id=MP:0002984
